Organism: Homo sapiens
Source: HGNC gene groups

Members (9):
- EPB42 (erythrocyte membrane protein band 4.2)
- TGM7 (transglutaminase 7)
- TGM3 (transglutaminase 3)
- TGM6 (transglutaminase 6)
- F13A1 (coagulation factor XIII A chain)
- TGM4 (transglutaminase 4)
- TGM2 (transglutaminase 2)
- TGM1 (transglutaminase 1)
- TGM5 (transglutaminase 5)

Gene group: Transglutaminases (TGM)
A transglutaminase is an enzyme that catalyzes the formation of an isopeptide bond between a free amine group (e.g., protein- or peptide-bound lysine ) and the acyl group at the end of the side chain of protein - or peptide -bound glutamine. The reaction also produces a molecule of ammonia. Such an enzyme is classified as EC 2.3.2.13. Bonds formed by transglutaminase exhibit high resistance to proteolytic degradation (proteolysis).
Identifier: HGNC group 773
